Organism: Homo sapiens
Source: Harmonizome dataset DISEASES Text-mining Gene-Disease Association Evidence Scores
Set type: disease
Association: gene-disease associations from automated text-mining of biomedical literature
Measurement: association by text-mining

Genes (7):
KRT3, KRT4, TMPRSS15, KRT5, SELE, IFNA1, ICAM1

Gene set: hymenolepiasis
A parasitic helminthiasis infectious disease that involves infection of the bowel by Hymenolepis nana or Hymenolepis diminuta. The symptoms include diarrhea, gastrointestinal discomfort, itchy anus, poor appetite and weakness. (Human Disease Ontology, DOID_10074)
